Organism: Homo sapiens
Source: CellMarker 2.0
Tissue: Peripheral blood
Condition: Chronic Lymphocytic Leukemia

Marker genes (6):
- MME (membrane metalloendopeptidase): reported as CD10; experiment (PMID 34396987)
- CD40 (CD40 molecule): experiment (PMID 34396987)
- CD70 (CD70 molecule): experiment (PMID 34396987)
- CD80 (CD80 molecule): experiment (PMID 34396987)
- HLA-DR: experiment (PMID 34396987)
- CD86 (CD86 molecule): experiment (PMID 34396987)

Cell type: B cell, Peripheral blood, Chronic Lymphocytic Leukemia
Cell Ontology: CL:0000236
Papers: BET bromodomain protein inhibition reverses chimeric antigen receptor extinction and reinvigorates exhausted T cells in chronic lymphocytic leukemia. The Journal of clinical investigation 2021 (PMID 34396987)
